Organism: Mus musculus
Source: Gene Ontology annotations
Aspect: biological process
Evidence codes: IBA biological aspect of ancestor; IDA direct assay; IEA electronic annotation; ISO sequence orthology

Genes annotated directly (7):
- Zc3h6 (zinc finger CCCH type containing 6): involved in, IBA
- Supt5 (suppressor of Ty 5, DSIF elongation factor subunit): involved in, IEA; ISO
- Zc3h8 (zinc finger CCCH type containing 8): involved in, IBA
- Supt4b (SPT4B, DSIF elongation factor subunit): involved in, IEA; ISO
- Zc3h4 (zinc finger CCCH-type containing 4): involved in, IDA PMID:33767452; IBA; IEA; ISO
- Supt4a (SPT4A, DSIF elongation factor subunit): involved in, IEA; ISO
- Wdr82 (WD repeat domain containing 82): involved in, IDA PMID:33767452; IEA; ISO

Further genes annotated to more specific terms (20):
Axin1, Cdk9, Cdkl5, Eapp, Ezh2, Hexim1, Hnrnpu, Nelfa, Nelfb, Nelfcd, Nelfe, Parp1, Ppp1ca, Ppp1r10, Recql5, Rnf168, Rnf8, Shh, Sirt6, Vhl

GO term: negative regulation of DNA-templated transcription, elongation
Any process that stops, prevents, or reduces the frequency, rate or extent of transcription elongation, the extension of an RNA molecule after transcription initiation and promoter clearance by the addition of ribonucleotides catalyzed by a DNA-dependent RNA polymerase.
Identifier: GO:0032785
Synonyms: negative regulation of DNA-dependent transcription, elongation; negative regulation of transcription elongation, DNA-dependent
Parent terms: is a regulation of DNA-templated transcription elongation; is a negative regulation of DNA-templated transcription
Regulates: negatively regulates DNA-templated transcription elongation
Child terms with annotated genes: negative regulation of transcription elongation by RNA polymerase II (21)
